Organism: Homo sapiens
Source: Harmonizome dataset COSMIC Cell Line Gene Mutation Profiles
Set type: cell line
Association: gene-cell line associations by mutation of gene in cell line
Measurement: gene mutation by data aggregation

Genes (537):
ABCB1, ABCD3, ABI3BP, ACCSL, ACSM2A, ACSM2B, ACSS1, ADAM10, ADCK2, ADGRE1, ADGRG6, ADGRV1, ADSS1, AFF3, AGBL2, ALOX15B, AMY2A, ANAPC5, ANGPT4, ANGPTL4, ANK1, ANKRD11, ANKRD36C, ARAP1, ARHGAP32,
ARHGAP33, ARHGAP39, ARHGAP42, ARHGAP44, ARMC9, ARMCX5, ASB2, ASTN1, ASTN2, ATL2, ATP11A, ATP2B1, ATP4A, ATP7B, ATXN7L2, AUNIP, AXIN1, BAHCC1, BAZ2B, BBX, BCAR3, BMP4, BMS1, BSPH1, C1S,
C2CD3, C3AR1, C6, CA4, CA5B, CACHD1, CACNA1I, CARMIL3, CAVIN2, CCDC107, CCDC144A, CCDC157, CCDC24, CCDC80, CCDC88C, CCP110, CD248, CD274, CD34, CD36, CDC42EP3, CDH22, CDK18, CDT1, CEACAM6,
CEMIP2, CENPL, CEP350, CGNL1, CHAD, CHD1L, CHD7, CHERP, CHRNA3, CHRNG, CHST12, CHSY3, CILP, CLIP1, CLPTM1L, COBL, COL11A1, COL23A1, COL9A3, COLQ, COPS7A, CP, CPNE7, CPSF1, CRNN,
CUBN, CXXC1, CYP17A1, CYP24A1, CYP2E1, CYP4B1, CYP4F2, DAGLA, DCBLD1, DDX31, DGKD, DHX29, DHX37, DHX8, DISP2, DNAH17, DNAJA3, DOC2B, DOCK9, DPP9, DPYD, DUOX1, DVL1, EHD1, ELAPOR1,
ENDOU, EPHA3, EPPK1, ERI2, EXOC6, FAM184B, FAT4, FBXL19, FBXW7, FCER2, FCRL3, FCRL6, FFAR3, FGD2, FGD4, FGF23, FGL1, FLYWCH1, FMO4, FMR1, FOXJ2, FOXN2, FRAS1, FRG2C, FTCD,
FUT1, FUT7, GALNT3, GALNT7, GALNT8, GALT, GCKR, GIGYF2, GIN1, GLYAT, GMPS, GOLGA3, GOLPH3L, GOLT1A, GP1BA, GPATCH8, GPR155, GPR18, GRIN1, GRK5, GRM7, GRSF1, GTF2A1, GTF2IRD1, GYS1,
H2AC16, H2BC1, HABP4, HBB, HDAC11, HDHD2, HELB, HEPACAM2, HIPK3, HMGXB3, HPS3, HRNR, HS1BP3, HSD17B4, HSD17B7, HTRA1, HUS1B, HYDIN, ICAM5, IFRD2, IGDCC3, IGF2-AS, IL7R, INTS5, IQCH,
IQCN, IQGAP1, IQUB, ITGA9, ITGAD, JCAD, JMJD1C, JOSD2, JPH2, KCNA5, KCNH5, KCNH6, KCNH7, KCTD21, KIAA0825, KIF4B, KIN, KLF14, KLHL1, KRAS, KRT32, KRT8, KRTAP4-5, KRTAP4-6, KRTAP9-2,
KRTAP9-9, KSR2, L1CAM, L3MBTL1, LAMA1, LAMA2, LAMA4, LAMB1, LETMD1, LGALS8, LILRB4, LIMS2, LRIG3, LRP2, LRP3, LRRC14B, LRRC32, LRRC75A, LRRK2, MACROD2, MAGEB10, MAML3, MAN1B1, MAN2A1, MANEAL,
MAP1A, MAP1B, MAP2, MAP2K2, MAP7D3, MAP9, MARCHF7, MARS1, MATN4, MED1, MEGF11, MEIG1, MEIS2, MIS18BP1, MMP27, MPDZ, MRPL43, MRTFB, MS4A12, MSH6, MUC16, MUC17, MXRA8, MYBBP1A, MYCBP2,
MYO18B, MYO1C, MYOC, N4BP2, NAP1L2, NAV2, NAXE, NBEA, NDRG1, NENF, NEU2, NEURL4, NFE2L1, NFKB1, NFKBIB, NFKBIZ, NFXL1, NHERF4, NOD2, NOP53, NOTCH2NLA, NPAS2, NPEPPS, NR0B2, NUDT13,
NUP153, NVL, OCA2, ODAD4, ODC1, OLFML1, OR1E2, OR2M2, OR2T33, OR2T4, OR4P4, OR5AU1, OR5C1, OR5M3, OR6K6, OR8I2, OSBPL9, OXR1, PAPLN, PATJ, PCDHA1, PCDHA2, PCDHB11, PCDHB6, PCDHGA9,
PCK2, PDXK, PFKM, PI4KA, PIF1, PIGF, PIK3CB, PIK3CD, PIWIL1, PIWIL3, PKHD1L1, PLB1, PLEKHM3, PLTP, PLXNA1, PLXNA2, PMCH, PNPLA7, POF1B, POGZ, POLR1A, POM121, POTEH, PPFIA2, PPP1R9A,
PRAMEF11, PRB1, PREX1, PRIM1, PRKAR2B, PROM2, PROX1, PRR12, PRUNE2, PRX, PRXL2B, PSCA, PTPDC1, PTPRF, PTPRS, PXDN, QKI, QRFPR, RAB26, RALY, RARA, RASAL2, RB1, RCBTB1, RDH12,
RDH8, RGPD3, RGPD4, RHPN2, RIMS1, RIMS2, RIOX2, RIPOR1, RNF175, ROBO2, ROCK1, RPA2, RPAP3, RPN1, RPS6KL1, RRP1B, RRP7A, RSPO1, RYR3, S1PR3, SALL4, SANBR, SCN11A, SDHA, SEC16B,
SEC31A, SELE, SERPINA3, SETD2, SETD3, SEZ6L, SF3B2, SF3B3, SFMBT1, SFXN5, SH2B1, SHANK1, SIDT1, SIGLEC12, SIK3, SIX2, SLC12A5, SLC18A2, SLC26A10P, SLC26A2, SLC26A8, SLC2A3, SLC30A1, SLC30A7, SLC38A7,
SLC39A14, SLC4A1, SLC66A3, SLC6A4, SLC8A2, SLFN13, SMYD3, SNTB2, SNX32, SOX14, SPATA7, SPDL1, SPEN, SPG7, SPTB, SRCAP, SSTR1, SSX6P, ST18, STAB1, STAT1, STK39, STXBP1, SUCLA2, SUDS3,
SUSD1, SYBU, SYNC, SYNE2, SYNM, TACR3, TARBP2, TBC1D31, TBC1D5, TBC1D9B, TCHH, TDRD5, TECPR2, TEKT2, TENT5D, TEP1, TFRC, THBS3, TLR5, TMC7, TMEM154, TMEM63C, TMEM92, TMPRSS11E, TMPRSS5,
TNC, TP53, TPTE, TRAF3, TRAP1, TRIB3, TRIM16, TRMT44, TRPC4, TRPM7, TRPM8, TSGA10, TTC39A, TTC39C, TTC7A, TTN, TTPA, TXNDC5, TYW3, UAP1L1, UBL4B, UGDH, UGGT2, ULK1, UNC79,
UNC80, USP47, USPL1, VARS1, VLDLR, VPS16, VPS26B, VPS35, WASH3P, WDFY2, WDR31, WDR82, WIZ, WNK1, WNT3A, XRRA1, XYLT1, YLPM1, ZBTB21, ZBTB7C, ZCCHC8, ZFAT, ZFP36L2, ZFYVE9, ZMYM2,
ZNF236, ZNF292, ZNF417, ZNF484, ZNF493, ZNF621, ZNF668, ZNF763, ZNF781, ZNF792, ZNF799, ZXDC

Gene set: HUCCT1
A immortal human cell line cell that has the characteristics: Human bile duct carcinoma. This cell line produces carbohydrate antigen 19/9 in serum-free medium. TKG0389(Deposited from Tohoku Univ.). (Cell Line Ontology, CLO_0050009)
